# anchoring junction

Organism: Drosophila melanogaster
Source: Gene Ontology annotations
Aspect: cellular component
Evidence codes: EXP inferred from experiment; IEA electronic annotation; ISS sequence or structural similarity

A cell junction that mechanically attaches a cell (and its cytoskeleton) to neighboring cells or to the extracellular matrix.

Genes annotated directly (5):
- Myo31DF (Myosin 31DF): located in, EXP PMID:26073018; IEA
- Mipp1 (Multiple inositol polyphosphate phosphatase 1): located in, EXP PMID:26628373; IEA
- conu (conundrum): located in, EXP PMID:23468526; IEA
- Vinc (Vinculin): located in, ISS; IEA
- ds (dachsous): located in, EXP PMID:26073018; IEA

Genes annotated directly: located in, IEA (28):
alpha-Cat, arm, CAP, CG31624, CG31988, CG34325, CG34347, CG45049, cora, dlg1, dnr1, fbp, Ilk, kug, metro, Nrx-IV, p120ctn, Pax, Pez, Pkn, Ptpmeg, rhea, scrib, shg, stck,
Syn1, veli, Zyx

Further genes annotated to more specific terms (160):
hpo, sdt, cold, fw, Lac, shakB, zip, CadN, ed, Fak, Zasp52, Mbs, kon, aux, Cdc42, crim, slow, bou, bbg, wech, CG45263, PDZ-GEF, Magi, RASSF8, Atpalpha,
Ccdc85, Patj, Zasp67, Girdin, cno, mud, aPKC, chas, CG42748, kibra, wun, yki, Nrg, Sec5, cpa, scb, Kank, wts, step, Tsf2, tei, plum, vari, ogre, baz,
LRR, CG42319, LanB1, zpg, rst, Cdep, Mcr, sns, hoka, Sec6, Frmd5, hbs, ft, sav, Inx5, Lrt, Csk, Cortactin, Lasp, jub, Zasp66, fred, scramb1, cpb, shot,
yrt, Efa6, Cad74A, parvin, mew, Arf6, CG3770, trol, bark, Lar, Cont, Cad99C, ckn, if, Asap, Tsp3A, ASPP, lft, Inx7, Rok, Cad86C, Tsp86D, Egfrap, Fit2, Inx6,
sinu, Itgbn, nullo, Mer, Pldn, PVRAP, FER, nrv2, Sym, Sry-alpha, Shrm, sqh, Liprin-alpha, Mdr65, Pak, mbt, CASK, N, by, mys, bves, Tsp2A, kirre, l(2)gl, Cad89D,
Fit1, Abl, mesh, Moe, Src64B, M6, Mec2, Rho1, rols, CG6398, ArfGAP3, Fas3, ex, Inx3, Spt, pck, a, kune, pyd, stan, crb, Fbxl7, CG10339, Actn, Schip1,
moody, Tsp, Ssk, smash, Gli, ena, Git, par-6, p130CAS, Inx2

Identifier: GO:0070161
Synonyms: anchoring cell junction
Parent terms: is a cell junction
Child terms with annotated genes: cell-cell junction (147); cell-substrate junction (43)
